Organism: Escherichia coli K-12
Source: Gene Ontology annotations
Aspect: biological process
Evidence codes: IBA biological aspect of ancestor; IEA electronic annotation; IMP mutant phenotype

Genes annotated directly (5):
- speC (constitutive ornithine decarboxylase): acts upstream of or within, IMP PMID:1102531; IMP PMID:2440022
- speE: acts upstream of or within, IMP PMID:3526348 | involved in, IBA; IEA
- speD (S-adenosylmethionine decarboxylase proenzyme): acts upstream of or within, IMP PMID:348695 | involved in, IEA; IBA
- speB (agmatinase): involved in, IEA
- speA: involved in, IEA

GO term: spermidine biosynthetic process
The chemical reactions and pathways resulting in the formation of spermidine, N-(3-aminopropyl)-1,4-diaminobutane.
Identifier: GO:0008295
Synonyms: spermidine anabolism; spermidine biosynthesis; spermidine formation; spermidine synthesis
Parent terms: is a polyamine biosynthetic process; is a spermidine metabolic process
